# laminin-511 trimer

Organism: Bos taurus
Source: Gene Ontology annotations
Aspect: cellular component
Evidence codes: IEA electronic annotation

A laminin complex composed of alpha5, beta1 and gamma1 polypeptide chains.

Genes annotated directly (3):
- LAMA5 (laminin subunit alpha 5): part of, IEA
- LAMC1 (laminin subunit gamma 1): part of, IEA
- LAMB1 (laminin subunit beta 1): part of, IEA

Identifier: GO:0043259
Synonyms: laminin-10 complex; laminin-511 complex
Parent terms: is a laminin trimer
